Organism: Bos taurus
Source: Gene Ontology annotations
Aspect: biological process
Evidence codes: IDA direct assay; IEA electronic annotation; ISS sequence or structural similarity

Genes annotated directly (3):
- BSCL2 (BSCL2 lipid droplet biogenesis associated, seipin): involved in, ISS
- CIDEC (cell death inducing DFFA like effector c): involved in, ISS; IEA
- INS (insulin): involved in, IDA PMID:17033003; IDA (occurs in mammary gland; happens during lactation) PMID:2185644

Genes annotated directly: involved in, IEA (7):
- PDE3B (phosphodiesterase 3B)
- APOA2 (apolipoprotein A2)
- ALK (ALK receptor tyrosine kinase)
- ADRA2A (adrenoceptor alpha 2A)
- PLIN5 (perilipin 5)
- IL1B (interleukin 1 beta)
- CIDEA (cell death inducing DFFA like effector a)

Further genes annotated to more specific terms (6):
- AKT1 (AKT serine/threonine kinase 1)
- APOC3 (apolipoprotein C3)
- ETFBKMT (electron transfer flavoprotein subunit beta lysine methyltransferase)
- GPLD1 (glycosylphosphatidylinositol specific phospholipase D1)
- PAK4 (p21 (RAC1) activated kinase 4)
- SORL1 (sortilin related receptor 1)

GO term: negative regulation of lipid catabolic process
Any process that stops, prevents, or reduces the frequency, rate or extent of the chemical reactions and pathways resulting in the breakdown of lipids.
Identifier: GO:0050995
Synonyms: down regulation of lipid catabolic process; down-regulation of lipid catabolic process; downregulation of lipid catabolic process; negative regulation of lipid breakdown; negative regulation of lipid catabolism; negative regulation of lipid degradation
Parent terms: is a negative regulation of catabolic process; is a negative regulation of lipid metabolic process; is a regulation of lipid catabolic process
Regulates: negatively regulates lipid catabolic process
Child terms with annotated genes: negative regulation of triglyceride catabolic process (5); negative regulation of fatty acid beta-oxidation (3)
